Organism: Xenopus tropicalis
Source: Gene Ontology annotations
Aspect: molecular function
Evidence codes: IBA biological aspect of ancestor; ISS sequence or structural similarity

Genes annotated directly (2):
- alyref (Aly/REF export factor): enables, ISS
- c1qbp (complement component 1, q subcomponent binding protein): enables, IBA

GO term: C5-methylcytidine-containing RNA reader activity
A protein adaptor that recognizes and binds an RNA molecule modified by C5-methylcytidine.
Identifier: GO:0062153
Parent terms: is a protein-RNA adaptor activity
